# 275 min post first-cleavage Ce

Organism: Caenorhabditis elegans
Source: WormBase development annotations

The time period encompassing the 275th minute post first cleavage at 20 Centigrade with respect to Sulston's lineage tree.

Genes expressed at this stage: WBPaper00040986 (80):
alr-1 ama-1 attf-4 B0310.2 C25D7.10 C50F7.5 cdc-5L ceh-16 ceh-21 ceh-32 ceh-36 ceh-41 ceh-43 ceh-6 cep-1 cnd-1 dhhc-10 die-1 dpl-1 dpy-31 dsl-1 eef-1A.1 egl-27 egl-5 elt-1
elt-6 eor-1 F16B12.6 F21D5.9 fkh-4 gadr-1 ges-1 glp-1 hlh-16 hlh-26 hlh-3 lin-11 lin-26 lin-32 lin-39 lsy-27 mab-5 madf-10 mep-1 mir-57 mnm-2 moe-3 myrf-2 nfyb-1 nhr-171
nhr-2 nhr-23 nhr-25 nhr-49 nhr-67 nhr-68 nhr-69 pal-1 pbrm-1 pgp-3 pha-4 pros-1 R144.3 rad-54.L2 rbm-26 saeg-2 sdz-28 sma-9 sup-37 swsn-7 T22C8.3 tbx-11 tbx-35 tbx-8 tbx-9
tlp-1 tps-2 unc-130 vab-7 zip-8

Identifier: WBls:0000386
Parent terms: is a occurrent; is a C. elegans life stage occurring during gastrulation; part of gastrulating embryo Ce
